GO term: hydroxymethylbilane synthase activity
Species: Schizosaccharomyces pombe
Database: Gene Ontology annotations
Description: Catalysis of the reaction: H2O + 4 porphobilinogen = hydroxymethylbilane + 4 NH4.
Identifier: GO:0004418
Parent terms: is a transferase activity, transferring alkyl or aryl (other than methyl) groups
Aspect: molecular function
Evidence codes: IBA biological aspect of ancestor; IEA electronic annotation

Genes annotated directly (1):
- hem3 (hydroxymethylbilane synthase): enables, IEA; IBA
